# Dentatorubral pallidoluysian atrophy

Organism: Homo sapiens
Source: Enrichr library Rare Diseases GeneRIF ARCHS4 Predictions
Set type: genes associated with a disease
Resource: https://www.ncbi.nlm.nih.gov/gene/about-generif

Genes (200):
ABCA2 ABR ACAP3 ADAM11 ADGRB2 ADGRL1 ADORA1 AGAP2 AGAP3 AK5 APLP1 ARHGEF25 ASPNAT ATN1 ATP1A3 ATP2B2 ATP2B3 ATP6V0A1 B3GAT1 BCL2L2 BRSK1 BSN CA11 CABP1 CADM3
CALM3 CAMK2A CAMK2B CAMKK2 CAMTA2 CASKIN1 CDC42BPB CEND1 CHD5 CHN1 CHRM1 CLIP2 CLIP3 CLSTN3 CNTNAP1 CPLX1 CPLX2 CPNE6 CRTC1 CTIF DAB2IP DAGLA DCTN1 DDN DIRAS1
DIRAS2 DLG4 DLGAP1 DNAJB2 DNAJC6 DNM1 DYNLL2 EEF1A2 EPB41L1 FAIM2 FAM131B FAM163B FAM168A FBXL16 FBXO41 GABBR1 GABRA1 GABRD GAS7 GDI1 GIT1 GNAO1 GPRC5B GRIN1 GRINA
HAPLN4 HCN2 HPCA HPCAL4 IDS IGSF8 IQSEC2 IQSEC3 ITPK1 KCNA2 KCNC1 KCNC3 KCNH3 KCNJ4 KCNJ9 KCNQ2 KCNS1 KCNT1 KIAA0513 KIF1A KIF3C KIF5A KLC2 KNDC1 LGI3
LMTK3 LYNX1 MAP1A MAP3K10 MAP4 MAPK8IP1 MAPK8IP2 MAPK8IP3 MAPRE3 MEGF8 MINK1 MTSS2 MTURN NACC2 NAPB NCDN NCS1 NDRG2 NDRG4 NGEF NPTX1 NPTXR NRGN NRXN2 OLFM1
PACSIN1 PAQR6 PCDHGC5 PDZD4 PHF24 PHYHIP PI4KA PIP5K1C PKD1 PLEKHB1 PLEKHM2 PNMA8B PPFIA3 PPFIA4 PPP2R2C PPP2R5B PPP3R1 PRKAR1B PSD RAB3A RAB6B RAP1GAP RASGRF1 RIMS3 RP5-1187M17.10
RPH3A RUNDC3A RUSC2 SBF1 SCAMP5 SCN1B SCN2B SEPTIN5 SIRPA SLC12A5 SLC17A7 SLC1A2 SLC22A17 SLC25A23 SLC6A17 SLC6A7 SLC8A2 SNAP25 SNAP91 SNCB SNPH SPRYD3 SPTAN1 SPTBN4 STX1A
STX1B STXBP1 SULT4A1 SV2B SYN1 SYN2 SYNGR1 SYP TAOK2 TEF THRA TMEM151B TMEM59L TOLLIP TOM1L2 TPPP TUBB4A UNC13A UNC5A VAMP2 VSNL1 WBP2 YWHAG YWHAH ZER1
